Transcription factor: YBX2 (Y-box binding protein 2)
Species: Homo sapiens
Database: ChEA3 tissue library, retina
Content: genes co-expressed with the factor in samples of this tissue

Co-expressed genes (300):
MAJIN, RNF149, CEBPG, CTH, PIK3C2A, FGF21, UBQLN1, RAB14, XPO7, RBP7, TRPS1, IL5, HECA, OSBP, PSG2, CERT1, OCRL, NAA30, MIEF1, DOLPP1, NET1, MAP3K9, RAB5B, CCDC117, ATF3,
ERO1B, MAFA, DERL3, PDXDC1, ZNF280B, BARX1, PTP4A2, GNA13, ETF1, ADM, DUX4L18, KCNK13, C19orf38, UFM1, CEBPA, PSMD11, ZNF213, SEL1L, YPEL5, KRTAP5-1, DUX4L19, RHOXF1P1, EIF5, NFATC2, SLC31A1,
YTHDF3, SEMA4D, MKX, LARP1, RP11-244K5.6, MRAS, PLAGL2, MSX1, ZDHHC3, APPBP2, DCAF10, PRR18, ARFGEF3, SLC7A1, STAU1, PIK3CB, ANKRD40, SPTY2D1, SRXN1, DUX4L16, CHRD, MFHAS1, IFRD1, CNOT6LP1, MAPK6,
SERTAD2, HSPB8, CCSER2, NOP9, SNX4, CYP51A1, ILRUN, AC079781.5, SP5, DRD5P1, SC5D, DNAJC3, EIF1B, TAX1BP1, SEC24A, RALA, GCH1, CHAC1, UBE2O, ARF1, ZZEF1, ISCU, RNF114, FAM220A, RP11-1292F20.1,
YTHDF2, RNF10, RP11-216F5.1, RP11-11A9.2, ELOVL5, TBXT, KRTAP5-2, MESD, MRGPRX2, HSPH1, OVOL2, RP11-717A5.1, SMAP1, CD55, LIG4, TNFRSF18, DUX4L17, C19orf18, ERICH2, RAPGEF1, TPST1, PROSER1, RP3-336K20__B.2, ERP44, CD2AP,
PPIL1, DPH3, ALG2, RP11-400G3.5, ACSL1, ARHGEF2, FBXO33, ARMCX3, BEX4, LITAF, MSMO1, TMED5, NRDC, CREBBP, KIF5B, PKNOX2, OTUD1, ARRDC4, PHOSPHO1, NOMO3, CSNK2A1, STK40, BRD4, ASNS, OGFOD1,
TM9SF2, RP11-153F5.3, ACBD3, MAP3K2, GRID2IP, UBE2D3, SLC67A2, FAM117A, RP11-678G14.6, RUBCN, ST13, CCNK, SPCS3, METTL4, ZCCHC14, ISCA1P4, MB21D2, MTCO2P4, EPRS1, STX12, DLEC1P1, SLC39A8, ATMIN, GID4, AC087651.2,
FDFT1, CRACDL, PGBP, SNX30, KRT18P41, USP7, RHOQ, ZBTB2, PREB, SESN2, TLR9, DUX4L26, TAF3, RIMOC1, RYBP, SEC23B, RFK, KLHDC7B, USO1, TNRC6A, IFNLR1, KDM6B, BCAS2, DNAJA1, COG5,
RB1, HLA-A, OOSP1, SLK, LMO4, TMEM87A, UBE2Q1, GFPT1, SYPL2, MLEC, RXFP3, GFOD1, HCN4, RP11-1281K21.9, MAP3K10, ABHD3, PGAM5P1, DNAJA2, LARS1, SVIP, INSIG1, GOLPH3L, SIX2, LTA, MCAM,
RP11-350E12.5, UBE4A, SHTN1, MT-CO1, TDRP, DOCK6, ING2, NUS1, P2RY2, ISM2, UBB, SNAP29, BEND3, HLA-B, TTLL8, FAM90A16, PSME4, ARHGAP20, TSHZ3, YIPF7, TESK1, HDIP1, AC236040.1, RP11-377K22.2, UBFD1,
LOC102723475, AKAP17A, VHLL, NRBP1, SAMD4B, TPM3, DNAJB9, PTP4A1, WARS1P1, KCTD6, BMP8A, TRBV22OR9-2, IGHV2OR16-5, PLPBP, SIRPA, CSDE1, ZBTB21, DERL1, BPGM, RP11-492O8.1, CUL5, EP300, BICD2, IFNA20P, ALS2,
TMEM131, GOLGA4, PNLDC1, AZI2, IER3IP1, OSGIN2, ATXN1L, MYO1D, MAPRE1, STX16, CHCHD4, GRB2, G3BP2, WHRN, FICD, MAP2K4, EIF4EP4, EPCAM, ADM2, HOMEZ, YOD1, ANKMY2, MT-CYB, TMEM248, TAB2
